Gene set: MP:0004838 abnormal neural fold elevation formation
Species: Mus musculus
Database: Enrichr library MGI Mammalian Phenotype 2017
Set type: genes associated with a phenotype

Genes (9):
- Lmo4 (LIM domain only 4)
- Bcl10 (B cell leukemia/lymphoma 10)
- Por (cytochrome p450 oxidoreductase)
- Csnk2a1 (casein kinase 2, alpha 1 polypeptide)
- Grhl2 (grainyhead like transcription factor 2)
- Pax3 (paired box 3)
- Smarcc1 (SWI/SNF related BAF chromatin remodeling complex subunit C1)
- Hectd1 (HECT domain E3 ubiquitin protein ligase 1)
- Mixl1 (Mix paired-like homeobox)
